Organism: Homo sapiens
Source: ChEA3 tissue library, circulatory
Content: genes co-expressed with the factor in samples of this tissue

Co-expressed genes (300):
SH3GL2 AQP7P2 SYT9 MTCO3P12 MAP4K4 RP11-810K23.7 CYP4F25P RP11-643N23.2 ITGA5 GABRA6 RBPJP7 HES2 RP11-761N21.2 TSBP1 TJP2 OR3A3 TSPAN3 PLCB2 CTD-2313D3.1 GAB4 CTC-260E6.2 PREX1 SNX18P26 CCNA1 MYH16
PSAP RP11-1281K21.1 AL050303.11 LRRC4B NRCAM NTSR1 IL13RA2 RP11-241F15.7 GALNT6 HPSE IL36A LA16C-13E4.3 FKBP1A GPR37 HS6ST3 YES1 FAM81B TPP1 LAMP5 S1PR1 ZNF185 PGF OR10D4P SH2B3 FAM222B
DUSP22 PLXNA2 MMEL1 CRACDL CD59 EVA1C BST2 SLC29A1 APP TMEM35A TLX1 CTC-550M4.1 CD99P1 GHRHR TGIF2-RAB5IF HOXB4 ANKRD20A9P ESX1 PRMT2IP NOS3 CD93 OFD1P2Y SEMA3F MCAM SERTM1
FERMT3 UBN1 ATP5F1AP8 ARHGDIG ZNF702P RALA KPLCE EFNB1 TTYH3 PLPPR1 SFXN3 TM7SF3 BMP6 RSAD1 RP11-5P18.10 FRMD3 ESM1 TECPR1 OR6M1 PRSS23 KLHL1 HMOX1 ADAM15 MRGPRX2 INSYN2B
PNMA6A CHST1 ZNF833P RP11-241F15.1 LMBR1L ADTRP GBX2 L3MBTL3 RASIP1 LIMK2 WDR37 CAPN2 GNAI2 NBEAL2 GBA2 NES AP3M1 HMGB3P10 AC079781.7 TUBB8P11 AADACP1 VEPH1 BNIP3P4 AC073464.7 EIF2B2
ZIC4 TSPAN14 SLC38A7 MIMS2 TIE1 MAN2A2 CD9 LAMP1 ITGB3 SLC37A1 ATG4A TSPAN9 CEACAM7 CDK9 RGL2 FAM107B PSORS1C1 HHIP CSK PGD CRYBB2 NUDT19P3 CRYL1 NKIRAS2 DOCK6
TBC1D30 IRF6 TIGAR RALGDS TMC6 PODXL PGGHG GNS AFAP1L1 PKIG DMTN MMP10 TIPE3 SMURF2 ESAM RP11-329A14.1 C1orf115 IGF2BP2 NFE2L3 CADM3 ITPR3 BAK1 RP11-454P7.1 CASP4 PECAM1
ESPN ZSWIM6 PTK2 TAOK2 ATG9B FRMD5 HSPG2 PLEKHB2 PODXL2 RP11-701B6.1 ACVRL1 TEK MATCAP1 ADCY4 DBNDD1 PNP ITPKB DHH TP53I3 DOCK4 TNFRSF10A ESPNP SELENON SH3TC1 LRRC8A
KRT6B ICAM2 PCDH1 HECTD3 FOXG1 HADHA RP3-347M6.1 SNRK HOXB3 PPP2R2A AKAP4 HCLS1 TMBIM1 HYAL2 PPM1F PLCB3 GPR4 MAN2C1 PCGF3 ARHGAP36 ZFP92 CRK GIGYF1 NECTIN2 SPATS2
TMEM121B SLC35E4 INPP5D RHOJ MBOAT7 NCR3LG1 CTSB UBE2Q2P11 CUZD1 TAL1 PARVB PTTG1IP MAP3K11 FAAH TFEC BCL6B BMP2 FRMD4B FAM47DP EXOSC3P1 ADGRG1 PSAT1P3 HEY2 GSDMC SH3BP5
ADGRL4 TRAV12-2 SMCO2 UNC45A CYP4F60P TDRKH UBE2Q2P12 EXTL3 ROBO3 ZNF30 HOXA4 CYRIA RP11-1112G13.3 MYEF2 IL9RP4 FIG4 NECTIN1 PLCG1 IGF2BP3 GIT1 HLA-E TINAGL1 RHBDF1 SPNS1 P2RY2
ANGEL1 DENND4B PKIA WBP2 SNX18P12 MFRP THSD1 APH1A MSN ADAM23 SPTBN2 ANXA3 USP48 XPO7 PLEKHG5 NUDT14 XXYLT1 GLCE GSTM3P1 KRTAP4-8 NLGN1 RAB11A FRMD4A RGS12 PACC1

Transcription factor: POU4F1 (POU class 4 homeobox 1)
